NEDD8-activating enzyme (NAE)
Therapeutic Target Database, clinical trial target

Gene: NAE1; UBA3
Synonyms: NEDD8-activating enzyme E1
Function: Subunit of the dimeric UBA3-NAE1 E1 enzyme. E1 activates NEDD8 by first adenylating its C-terminal glycine residue with ATP, thereafter linking this residue to the side chain of the catalytic cysteine, yielding a NEDD8-UBA3 thioester and free AMP. E1 finally transfers NEDD8 to the catalytic cysteine of UBE2M. Necessary for cell cycle progression.

Drugs by highest clinical status
Phase 3: MLN4924 (modulator)
